CREB3L3 (Homo sapiens): relations recorded in curated interaction databases

CREB3L3 interacts with AHCYL1 (BioGRID) [PMID 33961781]; AHCYL2 (BioGRID) [PMID 33961781]; AKAP11 (BioGRID) [PMID 33961781]; AP3B1 (BioGRID) [PMID 33961781]; AP3B2 (BioGRID) [PMID 33961781]; AP3M1 (BioGRID) [PMID 33961781]; ATF6 (IntAct/HPRD) [PMID 16469704]; BAD (IntAct/BioGRID) [PMID 21988832]; BATF3 (BIND) [PMID 12805554]; BLTP3A (BioGRID) [PMID 33961781]; BTRC (BioGRID) [PMID 26108621, 27029215, 33961781]; CEBPG (BIND/HPRD) [PMID 12805554]; CELSR2 (BioGRID) [PMID 33961781]; CEP19 (IntAct/BioGRID) [PMID 32296183]; CMTR1 (BioGRID) [PMID 33961781]; CREB1 (IntAct) [PMID 20102225]; CREB3 (BIND/IntAct/BioGRID) [PMID 12805554, 20102225, 23661758]; CREB3L1 (BIND/IntAct/BioGRID/HPRD) [PMID 12805554, 23661758]; CREB3L2 (BioGRID) [PMID 33961781]; CREB3L4 (BIND/BioGRID) [PMID 12805554, 33961781]; CREBZF (BioGRID) [PMID 21994947]; CREM (BIND) [PMID 12805554]; CSNK2A1 (BioGRID) [PMID 26108621]; CUL1 (BioGRID) [PMID 27029215]; CWC22 (BioGRID) [PMID 33961781].
CREB3L3 interacts with CXXC1 (BioGRID) [PMID 33961781]; CYB561A3 (IntAct/BioGRID) [PMID 32296183]; DPY30 (IntAct/BioGRID) [PMID 32296183]; FATE1 (IntAct/BioGRID) [PMID 32296183]; FBXW11 (BioGRID) [PMID 33961781]; GEMIN4 (BioGRID) [PMID 33961781]; GPR25 (IntAct/BioGRID) [PMID 32296183]; GSK3B (BioGRID) [PMID 26108621]; HCFC2 (BioGRID) [PMID 33961781]; KCNN4 (BioGRID) [PMID 33961781]; KHDRBS1 (BioGRID) [PMID 21988832]; KPNA2 (IntAct/BioGRID) [PMID 21988832]; MAPK4 (BioGRID) [PMID 33961781]; MCRS1 (IntAct/BioGRID) [PMID 32296183]; MLLT3 (BioGRID) [PMID 33961781]; MS4A13 (IntAct/BioGRID) [PMID 32296183]; NAF1 (BioGRID) [PMID 33961781]; NFIL3 (BIND/IntAct) [PMID 12805554, 20102225]; PELI2 (BioGRID) [PMID 21988832]; PPARGC1A (BioGRID) [PMID 21994947]; PPP1R15B (BioGRID) [PMID 33961781]; PRKACB (BioGRID) [PMID 33961781]; RBX1 (BioGRID) [PMID 27029215]; RHAG (IntAct/BioGRID) [PMID 32296183]; RIOK3 (IntAct/BioGRID) [PMID 21988832].
CREB3L3 interacts with RUSF1 (IntAct/BioGRID) [PMID 32296183]; SGTA (IntAct/BioGRID) [PMID 32296183]; SGTB (IntAct/BioGRID) [PMID 32296183]; SLC38A7 (IntAct/BioGRID) [PMID 32296183]; SLC39A9 (IntAct/BioGRID) [PMID 32296183]; SPARC (BioGRID) [PMID 33961781]; STX5 (IntAct/BioGRID) [PMID 32296183]; TARBP1 (BioGRID) [PMID 33961781]; TCEANC (IntAct/BioGRID) [PMID 32296183]; TMEM239 (IntAct/BioGRID) [PMID 32296183]; TRAF3IP3 (IntAct/BioGRID) [PMID 32296183]; USP7 (IntAct/BioGRID/HPRD) [PMID 16713569]; YIPF6 (IntAct/BioGRID) [PMID 32296183]; ZC3H18 (BioGRID) [PMID 33961781].